# Pulmonary edema of mountaineers

Organism: Homo sapiens
Source: Enrichr library Rare Diseases GeneRIF ARCHS4 Predictions
Set type: genes associated with a disease
Resource: https://www.ncbi.nlm.nih.gov/gene/about-generif

Genes (200):
A2M, ABCD1, ACADVL, ACE2, ACSL5, ADAMDEC1, ALDOB, AMN, ANO6, ANPEP, ANXA11, AOC1, APLP2, ARHGAP31, ARHGEF11, ATRN, BCL3, BTNL3, BTNL8, C1orf115, C1QA, C1QC, C2, CD68, CD93,
CDH5, CDHR2, CDHR5, CEBPB, CEBPD, CES2, CHPF2, CLEC14A, CLRN3, CREB3L3, CTDSP1, CTSA, CTSB, CTSD, CTSZ, CYBRD1, CYP27A1, CYP4F12, DAB2, DGAT1, DNASE1L1, DOCK6, DPEP1, ECE1, EHD4,
ENG, ENPEP, ENTPD8, EPAS1, EPS8L3, ESRRA, FABP1, FCGRT, FNDC3B, FOSL2, FURIN, FZD4, GAA, GASK1B, GBA3, GNA11, GNAI2, GNS, GRN, GSN, GUCA2A, GUCY2C, H6PD, HEXB, HNF4A,
HSPG2, HYAL2, IL13RA1, IL6ST, INF2, ITGA5, ITPRIPL2, JCAD, KCNQ1, KHK, KHNYN, KIAA2013, KIF13A, KIF1C, KIFC3, LAMA4, LAMB1, LAMB2, LAMP1, LHFPL2, LRP1, LRP10, LRRC32, LTBP2, MALL,
MAN2B1, MAOA, MAP3K11, MAPKAPK2, MCAM, MEP1A, METRNL, MGAT1, MGAT4B, MMP14, MMRN2, MOGAT2, MTTP, MVP, MYO1A, MYO1C, MYO1D, NAALADL1, NAGLU, NBL1, NDST1, NHERF4, NID1, NR1H4, NUCB1,
OAF, OGFR, OSGIN1, PALM2AKAP2, PCK2, PDGFB, PECAM1, PLCB3, PLD1, PLEKHM2, PLEKHO2, PLXND1, PMP22, PNPLA6, PRAP1, PSAP, PTPRB, PXDC1, RAB5C, RASIP1, RHOC, ROBO4, RRBP1, SBNO2, SDF4,
SEC16B, SELENOP, SGK1, SI, SIRPA, SLC10A2, SLC12A4, SLC13A2, SLC15A3, SLC16A3, SLC23A1, SLC36A1, SLC38A10, SLC39A5, SLC46A3, SLC5A1, SLC5A9, SLC6A19, SLCO2B1, SNX9, SORBS3, SPSB1, SPTBN1, STAB1, STAT6,
SYNPO, TAOK2, TBC1D2B, TEP1, TGFBR2, TGOLN2, TIE1, TLN1, TMBIM1, TMEM127, TMEM37, TMIGD1, TNFRSF14, TNFRSF1A, TNS1, TNS2, TNS3, TOM1, TPCN1, UGT2A3, VIL1, VWF, WDR81, XPNPEP2, ZSWIM8
